Organism: Mus musculus
Source: PTMsigDB
Category: kinase substrate sites curated by PhosphoSitePlus

Substrates and sites (12):
- Ctnnb1 (catenin beta 1): S45
- Dab2 (disabled 2, mitogen-responsive phosphoprotein): S24
- F11r (F11 receptor): S285
- Numb (NUMB endocytic adaptor protein): S295
- P45481: S436
- Pin1 (peptidyl-prolyl cis/trans isomerase, NIMA-interacting 1): S16
- Prkcz (protein kinase C, zeta): T560
- Prkd1 (protein kinase D1): S744; S748
- Rela (Rela proto-oncogene, NFKB subunit): S311
- Sqstm1 (sequestosome 1): S351
- Tbc1d4 (TBC1 domain family, member 4): S595
- Traf2 (TNF receptor-associated factor 2): T117

Kinase: PKCZ/Prkcz
